Organism: Homo sapiens
Source: Rat Genome Database Pathway Ontology annotations
Evidence codes: TAS traceable author statement

Genes annotated directly (8):
- NADSYN1 (NAD synthetase 1): TAS PMID:20007326
- NAMPT (nicotinamide phosphoribosyltransferase): TAS PMID:20007326
- NAPRT (nicotinate phosphoribosyltransferase): TAS PMID:20007326
- NMNAT1 (nicotinamide nucleotide adenylyltransferase 1): TAS PMID:20007326
- NMNAT2 (nicotinamide nucleotide adenylyltransferase 2): TAS PMID:20007326
- NMNAT3 (nicotinamide nucleotide adenylyltransferase 3): TAS PMID:20007326
- NMRK1 (nicotinamide riboside kinase 1): TAS PMID:20007326
- NMRK2 (nicotinamide riboside kinase 2): TAS PMID:20007326

Pathway: nicotinamide adenine dinucleotide biosynthesis, the salvage pathway
Those metabolic reactions involved in the synthesis of nicotinamide adenine dinucleotide (NAD) from precursors such as nicotinamide, nicotinic acid or nicotinamide riboside, collectively known as vitamin B3 or niacin.
Identifier: PW:0001375
Synonyms: NAD biosynthesis, the salvage pathway
Parent terms: is a nicotinamide adenine dinucleotide biosynthetic pathway
